Disease: congenital sucrase-isomaltase deficiency
Species: Homo sapiens
Database: Alliance of Genome Resources disease annotations
Description: A carbohydrate metabolic disorder characterized by malabsorption of oligosaccharides and disaccharides that has material basis in homozygous or compound heterozygous mutation in SI on chromosome 3q26.1.
Identifier: DOID:0111633
Synonyms: congenital sucrase-isomaltose malabsorption; congenital sucrose intolerance; congenital sucrose-isomaltase malabsorption; Congenital Sucrose-Isomaltose Malabsorption; CSID; disaccharide intolerance
Parent terms: is a autosomal recessive disease; is a physical disorder; is a carbohydrate metabolic disorder
Evidence codes: IAGP association of genotype and phenotype

Associated genes (1):
- SI (sucrase-isomaltase): implicated, IAGP PMID:28062276; IAGP
